GO term: deSUMOylase activity
Species: Macaca mulatta
Database: Gene Ontology annotations
Description: An thiol-dependent isopeptidase activity that cleaves SUMO from a target protein to which it is conjugated.
Identifier: GO:0016929
Synonyms: SUMO-specific isopeptidase activity; SUMO-specific protease activity
Parent terms: is a cysteine-type peptidase activity; is a ubiquitin-like protein peptidase activity
Aspect: molecular function
Evidence codes: IBA biological aspect of ancestor; IEA electronic annotation

Genes annotated directly (7):
- DESI1 (desumoylating isopeptidase 1): enables, IEA
- HINT1 (histidine triad nucleotide binding protein 1): enables, IEA
- SENP1 (SUMO specific peptidase 1): enables, IBA; IEA
- SENP2 (SUMO specific peptidase 2): enables, IBA; IEA
- SENP3 (SUMO specific peptidase 3): enables, IBA; IEA
- SENP5 (SUMO specific peptidase 5): enables, IBA
- USPL1 (ubiquitin specific peptidase like 1): enables, IEA
